# Dermatitis

Organism: Homo sapiens
Source: DisGeNET, curated associations
Class: Disease or Syndrome

Associated genes (16):
- FLG (filaggrin): score 0.40; CTD; 1 papers
- IL4 (interleukin 4): score 0.39; CTD; 1 papers
- IL13 (interleukin 13): score 0.35; CTD; 1 papers
- SHARPIN (SHANK associated RH domain interactor): score 0.35; CTD; 1 papers
- DSG1 (desmoglein 1): score 0.34; CTD; 1 papers
- NOD2 (nucleotide binding oligomerization domain containing 2): score 0.34; CTD; 1 papers
- EGFR (epidermal growth factor receptor): score 0.33; CTD; 1 papers
- ITGB2 (integrin subunit beta 2): score 0.33; CTD; 1 papers
- HLA-B (major histocompatibility complex, class I, B): score 0.32; CTD; 2 papers
- PARP1 (poly(ADP-ribose) polymerase 1): score 0.31; CTD; 1 papers
- EGF (epidermal growth factor): score 0.31; CTD; 1 papers
- VCAM1 (vascular cell adhesion molecule 1): score 0.31; CTD; 1 papers
- ZFP36 (ZFP36 zinc finger CCCH-type): score 0.31; CTD; 1 papers
- HLA-DQA1 (major histocompatibility complex, class II, DQ alpha 1): score 0.30; CTD; 1 papers
- PLA2G4A (phospholipase A2 group IVA): score 0.30; CTD; 1 papers
- CXCL12 (C-X-C motif chemokine ligand 12): score 0.30; CTD; 1 papers

UMLS: C0011603
